microRNA set: sulfatide binding (GO:0120146)
Species: Mus musculus
Database: miEAA, GO Annotations indirect mature

microRNAs (4):
mmu-miR-149-5p, mmu-miR-34a-5p, mmu-miR-129-5p, mmu-miR-301b-3p
